Phenotype: Progressive cerebellar ataxia
Species: Homo sapiens
Database: Human Phenotype Ontology gene annotations
Identifier: HP:0002073
Synonyms: Cerebellar ataxia, progressive; Progressive ataxia
Parent terms: is a Ataxia

Genes with this phenotype in their diseases (65):
- ATP6V0A2 (ATPase H+ transporting V0 subunit a2): Wrinkly skin syndrome (ORPHA:2834, frequent)
- MTPAP (mitochondrial poly(A) polymerase): Autosomal recessive spastic ataxia-optic atrophy-dysarthria syndrome (ORPHA:254343, frequent)
- RFC1 (replication factor C subunit 1): Cerebellar ataxia with neuropathy and bilateral vestibular areflexia syndrome (ORPHA:504476, frequent)
- RFC4 (replication factor C subunit 4): Morimoto-Ryu-Malicdan neuromuscular syndrome (OMIM:621010, 1/1)
- SQSTM1 (sequestosome 1): Frontotemporal dementia with motor neuron disease (ORPHA:275872, frequent)
- ZFHX3 (zinc finger homeobox 3): spinocerebellar ataxia type 4 (OMIM:600223)
- ATXN10 (ataxin 10): Spinocerebellar ataxia type 10 (ORPHA:98761, very frequent); spinocerebellar ataxia type 10 (OMIM:603516)
- MME (membrane metalloendopeptidase): Spinocerebellar ataxia type 43 (ORPHA:497764, occasional)
- SLC44A1 (solute carrier family 44 member 1): neurodegeneration, childhood-onset, with ataxia, tremor, optic atrophy, and cognitive decline (OMIM:618868, 4/5)
- EEF2 (eukaryotic translation elongation factor 2): Spinocerebellar ataxia type 26 (ORPHA:101112, very frequent)
- PNPT1 (polyribonucleotide nucleotidyltransferase 1): Spinocerebellar ataxia type 25 (ORPHA:101111, very frequent)
- TTPA (alpha tocopherol transfer protein): familial isolated deficiency of vitamin E (OMIM:277460, 1/1)
- MVK (mevalonate kinase): mevalonic aciduria (OMIM:610377)
- ANO10 (anoctamin 10): Adult-onset autosomal recessive cerebellar ataxia (ORPHA:284289, very frequent)
- COQ8A (coenzyme Q8A): Autosomal recessive ataxia due to ubiquinone deficiency (ORPHA:139485, very frequent)
- MT-TE (mitochondrially encoded tRNA glutamic acid): Myopathy and diabetes mellitus (ORPHA:2596, occasional)
- CHCHD10 (coiled-coil-helix-coiled-coil-helix domain containing 10): Frontotemporal dementia with motor neuron disease (ORPHA:275872, frequent)
- MSTO1 (misato mitochondrial distribution and morphology regulator 1): Mitochondrial myopathy-cerebellar ataxia-pigmentary retinopathy syndrome (ORPHA:502423, frequent)
- POLG (DNA polymerase gamma, catalytic subunit): Spinocerebellar ataxia with epilepsy (ORPHA:254881, frequent)
- ATXN1 (ataxin 1): Spinocerebellar ataxia type 1 (ORPHA:98755, very frequent); spinocerebellar ataxia type 1 (OMIM:164400)
- PRNP (prion protein (Kanno blood group)): Inherited Creutzfeldt-Jakob disease (ORPHA:282166, frequent)
- MARS2 (methionyl-tRNA synthetase 2, mitochondrial): Autosomal recessive spastic ataxia with leukoencephalopathy (ORPHA:314603, frequent)
- SPTBN2 (spectrin beta, non-erythrocytic 2): Spectrin-associated autosomal recessive cerebellar ataxia (ORPHA:352403, very frequent)
- PDYN (prodynorphin): Spinocerebellar ataxia type 23 (ORPHA:101108, very frequent)
- WFS1 (wolframin ER transmembrane glycoprotein): Wolfram-like syndrome (ORPHA:411590, frequent)
- CACNA1A (calcium voltage-gated channel subunit alpha1 A): spinocerebellar ataxia type 6 (OMIM:183086, 5/5); episodic ataxia type 2 (OMIM:108500); Spinocerebellar ataxia type 6 (ORPHA:98758, very frequent)
- ATXN7 (ataxin 7): spinocerebellar ataxia 7 (OMIM:164500, 2/2)
- ATXN2 (ataxin 2): spinocerebellar ataxia type 2 (OMIM:183090); Spinocerebellar ataxia type 2 (ORPHA:98756, very frequent)
- VPS13D (vacuolar protein sorting 13 homolog D): Autosomal recessive cerebellar ataxia-movement disorder syndrome (ORPHA:95434, very frequent)
- ATXN3 (ataxin 3): Machado-Joseph disease (OMIM:109150); Machado-Joseph disease type 3 (ORPHA:276244, very frequent); Machado-Joseph disease type 2 (ORPHA:276241, very frequent); 1 more
- SCYL1 (SCY1 like pseudokinase 1): Acute infantile liver failure-cerebellar ataxia-peripheral sensory motor neuropathy syndrome (ORPHA:466794, frequent)
- TARDBP (TAR DNA binding protein): Frontotemporal dementia with motor neuron disease (ORPHA:275872, frequent)
- HTT (huntingtin): Juvenile Huntington disease (ORPHA:248111, occasional)
- TGM6 (transglutaminase 6): Spinocerebellar ataxia type 35 (ORPHA:276193, very frequent)
- KCND3 (potassium voltage-gated channel subfamily D member 3): spinocerebellar ataxia type 19/22 (OMIM:607346)
- ATXN8 (ataxin 8): spinocerebellar ataxia type 8 (OMIM:608768)
- PRDM8 (PR/SET domain 8): early-onset Lafora body disease (OMIM:616640)
- TPP1 (tripeptidyl peptidase 1): Childhood-onset autosomal recessive slowly progressive spinocerebellar ataxia (ORPHA:284324, very frequent)
- SLC25A15 (solute carrier family 25 member 15): Hyperornithinemia-hyperammonemia-homocitrullinuria syndrome (ORPHA:415, frequent)
- PEX6 (peroxisomal biogenesis factor 6): Autosomal recessive spinocerebellar ataxia-blindness-deafness syndrome (ORPHA:95433, frequent)
- ATXN8OS (ATXN8 opposite strand lncRNA): spinocerebellar ataxia type 8 (OMIM:608768)
- DKK1 (dickkopf Wnt signaling pathway inhibitor 1): Arnold-Chiari malformation type I (ORPHA:268882, frequent)
- PEX10 (peroxisomal biogenesis factor 10): Autosomal recessive ataxia due to PEX10 deficiency (ORPHA:247815, very frequent)
- CLCN4 (Cl-/H+ antiporter 4): intellectual disability, X-linked 49 (OMIM:300114); CLCN4-related X-linked intellectual disability syndrome (ORPHA:485350, occasional)
- TBK1 (TANK binding kinase 1): Frontotemporal dementia with motor neuron disease (ORPHA:275872, frequent)
- PPP2R2B (protein phosphatase 2 regulatory subunit Bbeta): spinocerebellar ataxia type 12 (OMIM:604326)
- ATM (ATM serine/threonine kinase): ataxia telangiectasia (OMIM:208900, 2/2)
- TMEM240 (transmembrane protein 240): Spinocerebellar ataxia type 21 (ORPHA:98773, very frequent); spinocerebellar ataxia type 21 (OMIM:607454)
- FUS (FUS DNA/RNA binding protein): Frontotemporal dementia with motor neuron disease (ORPHA:275872, frequent)
- VPS41 (VPS41 subunit of HOPS complex): Autosomal recessive cerebellar ataxia-movement disorder syndrome (ORPHA:95434, very frequent)
- ATN1 (atrophin 1): Dentatorubral pallidoluysian atrophy (ORPHA:101, very frequent)
- AUH (AU RNA binding methylglutaconyl-CoA hydratase): 3-methylglutaconic aciduria type 1 (ORPHA:67046, occasional)
- TTBK2 (tau tubulin kinase 2): Spinocerebellar ataxia type 11 (ORPHA:98767, very frequent); spinocerebellar ataxia type 11 (OMIM:604432, 21/21)
- GJB1 (gap junction protein beta 1): X-linked progressive cerebellar ataxia (ORPHA:1175, very frequent)
- DARS2 (aspartyl-tRNA synthetase 2, mitochondrial): Leukoencephalopathy with brain stem and spinal cord involvement-high lactate syndrome (ORPHA:137898, frequent)
- KCTD7 (potassium channel tetramerization domain containing 7): Progressive myoclonic epilepsy type 3 (ORPHA:263516, occasional)
- ATP13A2 (ATPase cation transporting 13A2): Autosomal recessive spastic paraplegia type 78 (ORPHA:513436, very frequent)
- VCP (valosin containing protein): Frontotemporal dementia with motor neuron disease (ORPHA:275872, frequent)
- PRKCG (protein kinase C gamma): Spinocerebellar ataxia type 14 (ORPHA:98763, frequent); spinocerebellar ataxia type 14 (OMIM:605361)
- GBA2 (glucosylceramidase beta 2): Autosomal recessive cerebellar ataxia with late-onset spasticity (ORPHA:352641, very frequent)
- KCNC3 (potassium voltage-gated channel subfamily C member 3): spinocerebellar ataxia type 13 (OMIM:605259)
- ELOVL4 (ELOVL fatty acid elongase 4): Spinocerebellar ataxia type 34 (ORPHA:1955, very frequent)
- GLS (glutaminase): global developmental delay, progressive ataxia, and elevated glutamine (OMIM:618412, 3/3)
- COQ2 (coenzyme Q2, polyprenyltransferase): Multiple system atrophy, cerebellar type (ORPHA:227510, frequent); Multiple system atrophy, parkinsonian type (ORPHA:98933, occasional)
- SACS (sacsin molecular chaperone): Autosomal recessive spastic ataxia of Charlevoix-Saguenay (ORPHA:98, frequent)
